Organism: Homo sapiens
Source: Harmonizome dataset Achilles Cell Line Gene Essentiality Profiles
Set type: cell line
Association: gene-cell line associations by sensitivity of cell line to gene knockdown
Measurement: relative cell proliferation

Increased fitness (297):
CHST12, DLG4, RBP4, NME4, PDE6G, TENT4A, ENPP5, NPC2, PLK4, MGP, ZNF496, GCLC, TAOK1, AEBP1, TPCN2, RFX1, ITPK1, AMDHD2, TRIM41, SFN, KITLG, SAFB, PRR15L, GUK1, HSPA1A,
STK32C, ROCK1, TBX3, RNF146, DPP9, ATP5MC3, ALG13, UBAC2, ZNF322, RAB17, PAQR3, SLC34A2, USP40, HOXA4, PPM1A, NDUFB7, RAPSN, OR2T4, SLC27A5, NAT8, HMGCS1, SLC5A9, ETV1, CAPN2, S1PR5,
ABL2, ZNF468, CDH7, FGG, DDX27, GLS2, NELL2, ADPGK, RNF130, SEMA6D, TWF2, PRKAR2A, AGPAT3, RNASE6, PTENP1, SCNN1G, OGFOD2, DCLRE1C, ACSL3, CNDP2, ENO1, MED16, ANK1, ARSJ, MTRR,
INSM1, SLC25A4, SEMA5A, CHD2, BBOX1, OLFML2B, UBAP2, NRDC, CIC, ONECUT2, GZMM, PHOX2A, PAF1, PTEN, ELMO2, LDLRAP1, KCNH3, SLIT2, LSAMP, HCCS, LY75, CBS, CCL26, KRT12, MEF2C,
TCF3, IFNK, YEATS4, TLX1, SERPINB5, BHMT2, PPIH, PCDHGB3, RAX, TPST2, OR6B3, PROKR2, MYLK3, ZNF281, MYBPH, CERS5, CYP8B1, SP5, SLC4A9, SOX6, ACVR2B, KCNE1, BRSK2, DPM2, TRIM13,
SCN1A, PAICS, EIF2AK1, KCNIP4, AKAP10, KLK8, CP, IL9R, FUT8, CAD, TRIM36, FGF3, PKD2L2, NUAK1, THBS1, HIPK4, PLCB3, PMM1, MTNR1B, AKR1C3, ARHGAP26, ZNF711, PLXNA4, CSK, ADD1,
LIMK2, HIC1, DPF2, NDUFB2, TSTD2, DMTF1, AOC3, INA, C8G, PIK3R1, FAF2, TBC1D2B, CUL5, TUBG1, BATF, SLC6A4, GPR146, RAB36, POC1A, H4C5, CALML3, PSMD14, H1-10, IRF2BPL, KNDC1,
SULF1, CD79A, NINJ1, ZNF600, CYSLTR1, ALDOC, TCEAL1, PPM1G, MECP2, ARHGEF1, ADGRL2, P2RX2, ITGA9, TP73, CACNG4, GTF2IRD1, PITX3, IRS2, POLR3B, IFT27, VN1R1, BCLAF3, EMSY, GALR2, F2,
GSK3B, ANTXR1, PDE11A, AMDHD1, STON1, IL25, CELSR1, RAB5B, KRTAP10-5, CD81, UBXN8, KCNJ11, PFN4, TIPE2, IKZF5, TNIP1, ABCB5, TRIM7, RB1, CYBRD1, CD300C, LRFN1, SLC25A15, PLA2G7, SSBP2,
OR2S2, UMODL1, TEAD3, KRT8, XYLT2, TPM2, ACTC1, RIMS3, NR6A1, EIF2D, CXCL10, GNAT1, CENPN, FOXL2, KIR3DL3, ZNF585A, BRF2, CYLD, SSX1, NODAL, CNTFR, IL26, ARAP3, DRD4, CHGA,
GK2, DMBX1, RAB19, DRC8, RNF149, PTS, RBKS, SLC36A1, AIPL1, PPP1CA, NR2F6, MARK3, CBLL2, DCLRE1B, CDK19, AMY2B, OVCA2, CACNB4, NAA25, NT5C1B-RDH14, RXRB, EPC1, HOXB4, ZNF449, H3C11,
USP34, PPP2R2A, BATF2, DHX29, ADORA1, CXCR1, GTF3A, CSNK1G3, IFNA6, NPHP4, LY75-CD302, HRK, SPEN, ZNF655, CLK2, FBXL2, ADAMDEC1, PAQR8, MAP3K4, MNT, CABP1, RGS9

Decreased fitness (313):
SPPL2A, PHF23, NUP153, SNRPA1, CYP21A1P, S100A6, NAA10, MICAL3, DDX17, CPB2, TMED2, H2BC5, SNU13, PVR, EIF3J, ZC3HAV1, RACGAP1, CADM3, TK1, PPP1R12B, E4F1, SYT7, SNRPB, PIK3CB, DMRT1,
ZNF207, POT1, PHB2, PSMA2, PKN3, AIFM1, TMEM130, NLRP3, NMNAT1, SLC16A9, PAX8, H2AC15, ZCCHC9, SLC29A3, TM7SF2, POFUT1, DBNL, UBB, GLYCTK, SMARCC1, PNPLA5, ZNF546, HNRNPA3P1, AGPS, NSF,
METAP1, RHOQ, RPS17, MAGED1, PDPK1, PSMD3, TAAR2, CRX, PLAG1, CD7, CTAGE1, IARS2, CDK2, ZNF140, CTDNEP1, NUP54, PSMD11, CPM, ZFP28, SNW1, NOCT, CDC5L, ARIH1, CYP21A2, ZSCAN4,
MAP3K21, ZNF382, ARHGAP29, SNRPF, GNPNAT1, CPA1, LAMA2, SMARCE1, EPHA4, RBM25, SOAT2, GPR83, ADCK5, CLCA2, ZNF460, AHR, SMARCA4, POLA1, AKR1B1, SNRPB2, DDX3X, RANBP9, HIPK1, EGR2, BCHE,
B4GALT7, DHPS, RPS27A, CLEC4D, CTSA, KIF17, CDKN1A, NCBP1, BLOC1S1, CRADD, ZNF334, CTNNBL1, SEMA3D, SLC13A1, RPL6, ISY1, RBMS1, ACVR1, HSPD1, USP5, GLUD2, VHL, KRR1, PRMT1, PHB1,
IL22, RPAP1, OR51F2, DCP1B, UBA1, LIPH, FBXO24, ZNF84, REXO2, ATP5F1A, LRRFIP1, MADD, SRSF2, RRAGA, KRAS, GPN3, CD99, ZRANB1, TRA2A, NUMA1, HSPE1-MOB4, DNM1L, CBX6, STX5, UGCG,
CPSF3, MTM1, RHOT2, CCNE2, RNF19B, NAE1, ERBB3, LOC100653162, KNG1, ZNF738, TMED10, RNMT, TFDP3, DDX60, RPA3, POLR1F, RBMX, GGT3P, KCMF1, NUP214, ZIC5, PSMD12, SULT1C4, ONECUT1, KCNJ6,
ZNF556, CCNB1IP1, TXNL4A, HLA-DRB6, GBX2, ABCC3, G3BP1, ZFP37, STX19, ZNFX1, HS6ST1, RICTOR, UBC, HGS, TRAPPC8, PSMC6, FBXL5, SCAF11, POLD1, MAST4, MIB2, KRTAP23-1, HNRNPK, CCNA2, DNAJB12,
FAU, ALX3, ILK, SF3A1, AKT1, NAT10, RRM2, MAPKAPK2, LSM4, NANP, ERH, PARP14, CHID1, CAPN11, CSNK2B, CYP3A43, OIP5, ATP2A2, PREB, RGN, NSD2, HOMER2, PSMC1, RUVBL1, MIB1,
OR4D1, RBMXL1, LUC7L2, PTP4A2, ACTR6, RPP38, GPX4, LMNB1, LGI1, ZNF619, PSMC5, VARS1, WNT5A, NEK2, SH3TC1, MED19, EGR3, ZNF626, SLC10A1, ALG10B, COPE, ARG2, NCBP2, SLC39A1, PHF5A,
TUBB, CAPZB, CCL24, TRIML1, H2AC13, SLC26A9, IMMP1L, PON1, AATF, LSM6, BCCIP, PYCR2, NME7, ARHGAP35, QTRT2, SRSF1, VTI1A, RRM1, ALX4, NF1, HMGN2, OR5M1, VRK3, COG2, BCAR3,
STK35, BLOC1S1-RDH5, TRIM6, PSMD2, USP14, APC, COX7B2, NR2E1, CRLF3, GALK2, LTBP4, TCF20, ADHFE1, GTF2A1L, BTG2, H2AC17, COX7C, MUC7, POLE2, TNFSF11, SDHD, RANBP1, MAN1A2, SPNS1, RALBP1,
POLR2E, TNPO2, CCNK, SMC2, RTF1, BCORL1, SELE, MED26, NUTF2, PSMD7, SNRPG, HMOX2, BRAP

Gene list: KURAMOCHI
